Organism: Rattus norvegicus
Source: Rat Genome Database disease ontology annotations
Evidence codes: ISO sequence orthology

Genes annotated directly (1):
- Slc1a2 (solute carrier family 1 member 2): ISO from OMIM; ISO from ClinVar PMID:23107647

Disease: developmental and epileptic encephalopathy 41
A developmental and epileptic encephalopathy characterized by onset in the first days or weeks of life of seizures, severely impaired psychomotor development, and brain anomalies including delayed myelination, thin corpus callosum, and cerebral atrophy that has material basis in heterozygous mutation in the SLC1A2 gene on chromosome 11p13.
Identifier: DOID:0080442
Synonyms: DEE41; early infantile epileptic encephalopathy 41; EIEE41; SLC1A2-related condition
Parent terms: is a early infantile epileptic encephalopathy; is a autosomal dominant disease; is a developmental and epileptic encephalopathy
